chr14 104117405 104117503
Homo sapiens, miEAA, miRBase Cluster precursor

microRNAs (2):
hsa-mir-203a, hsa-mir-203b
